GO term: cellular response to lipid hydroperoxide
Species: Canis lupus familiaris
Database: Gene Ontology annotations
Description: Any process that results in a change in state or activity of a cell (in terms of movement, secretion, enzyme production, gene expression, etc.) as a result of a lipid hydroperoxide stimulus. Lipid hydroperoxide is the highly reactive primary oxygenated products of polyunsaturated fatty acids.
Identifier: GO:0071449
Synonyms: cellular response to LHPO
Parent terms: is a response to lipid hydroperoxide; is a cellular response to lipid; is a cellular response to hydroperoxide
Aspect: biological process
Evidence codes: IEA electronic annotation

Genes annotated directly (1):
- MGST1 (microsomal glutathione S-transferase 1): involved in, IEA
